negative regulation of secretion
Drosophila melanogaster, Gene Ontology annotations

Any process that stops, prevents, or reduces the frequency, rate or extent of the controlled release of a substance from a cell or a tissue.

Identifier: GO:0051048
Synonyms: down regulation of secretion; down-regulation of secretion; downregulation of secretion
Parent terms: is a regulation of secretion; is a negative regulation of transport
Regulates: negatively regulates secretion
Child terms with annotated genes: negative regulation of peptide secretion (7); negative regulation of secretion by cell (16)
Aspect: biological process
Evidence codes: IGI genetic interaction

Genes annotated directly (1):
- Fur2 (Furin 2): involved in, IGI with Pgant4 PMID:24799692

Further genes annotated to more specific terms (16):
- Akt (Akt kinase)
- CG15537 (uncharacterized protein)
- Cph (Chronophage)
- cpx (complexin)
- Erk7 (Extracellularly regulated kinase 7)
- Fam92 (Fam92)
- GABA-B-R2 (metabotropic GABA-B receptor subtype 2)
- InR (Insulin-like receptor)
- Lst (Limostatin)
- mir-1000 (mir-1000 stem loop)
- mir-8 (mir-8 stem loop)
- NFAT (NFAT nuclear factor)
- PK1-R (Pyrokinin 1 receptor)
- Rap1 (Rap1 GTPase)
- sky (skywalker)
- Snap29 (Synaptosomal-associated protein 29kDa)
